Organism: Mus musculus
Source: MSigDB 2026.2.Mm, GO biological process

Members (1262):
Btbd35f10, Septin4, Xrn2, Hpgds, Gm20918, Agfg2, Rbm46, Knl1, Jam3, Dpcd, Ooep, Xlr5a, Rpl6, Ankrd31, Gm21117, Limk2, Mfsd6l, Arhgap33os, Dsp, Cabs1, Gm46683, Terf1, Pcyt1b, AU040320, Fbxo43,
Washc5, Btbd35f8, Rpl31, H2al2a, Lsm14b, Tubgcp5, Gm20825, Tubgcp2, Tex46, Ccdc28a, 4930451I11Rik, Rad21l, Gata4, Pou4f2, Tnp1, Ctnnb1, Tbata, Neurl4, Tssk1, Poc1a, Usp17le, Rpl41, Foxj2, Katnal1, Rnase10,
Rsph3b, Spata33, Rgs2, Ccin, Iftap, Abcg2, Fignl1, Tmprss12, Adam1a, Hsf2, Lrrc8a, Prok2, Zbtb16, Rpl37, Sry, Orc4, Plat, Spin2c, Ybx3, Ttc21a, Foxo3, Cct5, Cep63, Espl1, Llcfc1,
Clic4, Tssk4, Cfap43, Meioc, Xlr4a, Krt9, Vdac2, Arid4a, Lyzl6, Nanos1, Prdm14, Hoxa10, Tex19.2, E2f1, Misfa, Pfn4, Tial1, Serpina5, Gja1, Bmp8a, Spin2f, Ints13, Nsun2, Zan, Kat5,
Catsper1, Mycn, Eme1, Spef2, Gm20834, Pmis2, Mcm8, Cep128, Lcn6, Rpl39l, Dnali1, Usp42, Sun1, Spaca7, Lztfl1, Catsperz, Smc4, Tex14, Mcm5, Hoxa11, Mcm6, Map7, Cep131, Rpl24, Spag17,
Ythdf2, Camk2b, Klhl10, Ccdc38, Ift25, Gm4297, Afp, Boll, Btbd35f14, Septin12, Marf1, Mdk, Creb3l4, Btbd35f29, Dkkl1, Syce2, Ash1l, Gm20890, Catsper2, Cd9, Mast2, Nme5, Lgr5, Dmrt1, Leat1,
Uchl3, Fam209, 4930447C04Rik, Herpud2, Garin1a, Pafah1b1, Ubap2l, Ythdc1, Pnldc1, Grb14, Morc2b, Dydc1, Gm5935, Tbc1d21, Cdh1, Topaz1, Klc3, Rplp0, Mmp19, Tssk3, Swsap1, Sirt7, Vdac3, Gm29276, Cwf19l2,
Garin2, Izumo1r, Catsperd, Tgfbr1, Morc1, Hfm1, Tcp11, Foxa3, Btbd35f2, Cnbd2, Tyro3, Spata6, Ros1, Dbil5, Oas1d, Rnf2, Sox30, Tnp2, Neurl1a, Gm20815, Washc1, Fam170b, Brip1, Ak7, Zpbp2,
Tdrp, Oca2, Mos, H2bc1, Btbd35f28, Bax, Ubb, Slc4a2, Spire2, Kcnq1ot1, Cfap47, Ska1, Catspere1, Tgfb1, Zscan21, Immp2l, Spa17, Redic1, Stk33, Tmem232, Dynll1, Stk11, Gal3st1, Gm1993, Prkaca,
Cdc25a, Fance, Btbd35f24, Mta2, Cfap61, Spesp1, Izumo3, Snrpa1, Fancg, Kdm5a, Gm20911, Smc2, Ddx20, Golga2, Tubg2, Akt1, Pde4d, Cfap206, Qki, Nsun7, Cks2, Ar, Tmem203, Inhba, Stx2,
Catsper4, Zfp296, Foxc1, Rln1, Gnas, Gm21118, Spin2d, Fkbp6, Ptgds, Ctdnep1, Bbs4, Jag2, Ccdc42, Defb1, Amh, Dnah1, Spink13, Pik3ca, Katnal2, Gnpda1, Bsph1, Fanca, Fbxo47, Phc2, Ace,
Rpl13a, Bmp8b, Dzip1, Mastl, Shbg, Zp3r, Ssty1, Tubgcp4, Tarbp2, Npr2, Cfap65, Cntd1, Snu13, Pcsk4, Cct3, Nlrp5, Xlr5b, Pmp22, Slc2a8, Bsph2, Insr, Sptbn4, Bcap31, Tmem81, Ssmem1,
Cdc25b, Pkmyt1, Zfp37, Ddx25, Mns1, Fancm, Gm21858, Wt1, Osm, Spin4, Cib1, Herc2, Bmal1, Lif, Gm20852, Cfap20, Sohlh1, Cfap57, Ccne2, Ift88, Dedd, Fancl, Cfap97d1, Tubgcp3, Cfap44,
Ttc12, Vps54, Spata25, Semg1, Tesk2, Meig1, Rad50, Rsph14, Bbs2, Rab3a, 3830403N18Rik, Iqcf1, Gamt, Hormad1, Rad23b, Sox17, Cdca2, Bckdk, Btbd35f25, Lin28a, Nanos2, Rplp2, Hvcn1, Src, Spag16,
Rad1, Gm5168, Nuf2, Gm21310, Ovol1, Catsperg2, Cct6a, Dnmt3a, Gm21854, Adam32, Slc9a8, Mas1, Fbxo24, Gk2, Zdbf2, Trip13, Btbd35f23, Gm20873, Btbd35f18, Btbd35f1, Oosp2, Pttg1, Ago4, Tpgs1, Kmt2c,
Ddx4, H2ax, Plekha1, Aurka, Klf17, D1Pas1, Ppp2r1a, Gm21394, Pmfbp1, Gpx5, Atp1a4, Actl7a, Cyp51, Wnt5a, Hspa2, Eif2s3x, Igf2r, Gm28919, Prdx4, Smc1a, Cfap70, Nicol1, Rad54b, Cenpx, Ccnb2,
Cenpe, CK137956, Fam170a, Sox9, Adam18, Arsa, Aff4, 1700028K03Rik, Cylc2, Slc25a31, H1f7, Syt6, Btbd35f15, Ccdc34, Rpl32, Rpl12, Bcl2, Lfng, Smchd1, Mea1, Tmem249, Gm28510, Zglp1, Gdf9, Spire1,
Spata16, Spata32, Stag3, Ing2, Gli1, Akap4, Gopc, Hspa1b, Spo11, Etv5, Rpl23, Ednra, Poc1b, Wnt3, Ncaph2, Sohlh2, Calr, Ggt1, Trpc2, Pdik1l, Taf7l, Fxr1, Lgr4, Gm773, Iqcn,
Arid4b, Gm21996, Zp3, Adam3, Spam1, Pnma5, Tex101, Shisa6, Ptk2b, Wee2, Rpl21, Rab24, Rims1, Gmnc, H1f1, Catsper3, Fhad1, Astl, Sox3, Hmga2, Nectin2, Tubg1, Kdm3a, Cct8, Dcst2,
Rpl9, Rpl18a, Stau1, Rec114, Btbd35f7, Gm14525, Fancc, Eif2s1, Izumo1, Numa1, Ccdc188, Gm6121, Crtap, Fndc8, Fosl1, Rpl4, Lepr, Pln, Prss44, Gabrb3, Plcd4, Slx, Ccdc159, Adam24, Smad5,
Drc1, Tle6, Mlh3, Dcaf17, Xlr3a, Epc1, Cep57, Pabpc1l, Efcab9, Sirt2, Ube2q1, Trim75, Tnk2, Tdrd6, Shcbp1l, Adam7, Rpl36a, Spinkl, Mcm3, Meikin, Zfp541, Khdrbs1, Bnc1, Fndc3a, Ccdc181,
Kif18a, Pla2g10, Cylc1, Rpl35, Smc3, Mcm2, Gm20914, Siah1a, Gsk3b, Akap9, Etv6, C2cd6, Ttll1, Gm28102, Svs3a, Gm29554, Bmp4, Tcfl5, Sod1, Spidr, Hyal5, Hoatz, Smc1b, Cacna1h, Tmem95,
Zpbp, Igf1, Slc22a16, Dlec1, Cnot7, Slx4, Rpl38, Cfap119, Fetub, Rpl7a, Ccdc33, Gm2030, Ncapd3, Fer1l5, Nppc, Herc4, Gsr, Rspo1, Tex12, Btbd35f22, Gm10488, Zcwpw1, Haspin, Gsk3a, Brme1,
Zfp449, Pld6, Lep, Hsf5, Mir34b, Tex19.1, Sass6, Rxfp2, Inhbb, Asb7, Armc12, Yy1, Axdnd1, Utp14b, Bcl6, Wapl, Dnah7a, Pxt1, Rpl35a, Terb1, Kat8, Lrrk2, Pla2g3, Syde1, Ly6k,
Rbx1, Sox8, Spata46, Ropn1, Ncaph, Zwint, Gm21812, Ndc1, Six5, Eif2s3y, Gpx4, Hspa1l, Sgo2b, Igf1r, Rad51ap1, Hus1b, Trp53, Hexb, Inpp5b, Chfr, Prm1, Adcy3, Agfg1, Rpl29, Btbd35f17,
Galntl5, Adrm1, Rpl11, Cib4, Adam2, Rhox8, Ift56, Cit, Zar1, Mcmdc2, Ptgdr2, Cxcl12, Acvr2a, Tm9sf5, Rbp4, Bscl2, Rec8, Ift27, Dpy19l2, Sfmbt1, Ctsl, Plk1, Ddx3x, Rsph6a, Spaca4,
Garin3, Dhx36, Rpl28, Foxj3, Uba52, Ppp3r2, Chd5, Ccdc62, Cftr, Spag6l, Eed, Eif4g3, Psmd13, Garin5a, Spin2e, Meiosin, Gm20830, Paip2, Mcm7, Brca2, Zfy2, Tmem262, Hrob, Ttll5, Piwil4,
Rpl27a, Dmc1, Majin, Iqub, Gm2012, Sufu, Bag6, Iho1, Gm20820, Cabcoco1, Rps6ka2, Ndn, Fshr, Dnmt3l, Rsph9, Atp8b3, Kcnu1, Slxl1, Prdm1, Ubr2, Dnah7c, Tuba8, Ttll8, Xrn1, Htt,
Dcaf12, Cenpv, Rfx2, Dusp1, Ppp1cc, Tsga8, Sycp2, Itgb1, Rnf212, Spatc1l, Birc5, Tesmin, Cdc25c, Ccdc136, Top2b, Pgm3, Adcy10, Magoh, Psmc3ip, Prss37, Mamld1, Prmt7, Cep70, Jam2, Sppl2c,
Hoxa9, Pgam2, Celf1, Spata6l, Zp1, Dhh, Syce3, Adgrg2, Adgb, Ihh, Tmem119, Prss43, Apob, Clpsl2, Hyal3, Nr0b1, Adamts2, Msh2, Mtor, Slc26a3, Btbd35f16, Dmrtc2, Zmynd12, Hormad2, Rpl3,
Tcp1, Ercc4, Klk14, Pde3a, Cdc14b, Pafah1b2, Cip2a, Adig, Gm21294, Nr2f2, Lyzl4, Col6a1, Oog1, Ccdc183, Dnah3, Septin1, Sstr1, Mis12, Myh9, Armc3, Nos3, Trpc6, Prdm9, Ctcfl, Septin14,
Notch1, Edn2, Ctsh, Unc13b, Umodl1, Trim28, Spata2, Nek1, Mre11a, Garin5b, Tpst2, Cdk16, Zmiz1, Meiob, Yif1b, Cenps, Stk35, Skp1, Armc2, Dcaf8, Tssk2, Fscn3, Dld, Pias1, Ttll3,
Rpl17, Catspere2, Fsip2, Mecp2, Trpc3, Rnf17, Ctcf, Mkks, Fbxo5, Pacrg, Kif6, Pygo1, Kit, Spaca5, H3f4, Rad51d, Nup210l, Cdkn1c, Cdyl, Gm21095, Piwil1, Hsf1, Ndc80, Chn2, Wbp2nl,
Adamts16, Rpl13, Ube2j1, Asz1, Gm29866, Psme4, Aldoa, Mov10l1, Larp7, Rpl10l, Trp63, Insl3, Aspm, Dnaja1, Alms1, Rgn, Rnf212b, Pkdrej, Smad4, Kmt2d, Cfap91, Tut7, Vps13b, Itpr1, Mir34c,
Cfap157, Acrbp, Lrrc46, Cct4, Tdrd5, Ppp3cc, Aaas, Ythdc2, Gm20821, Spem1, Rpl26, Ccdc63, Csnk2a2, Iqcg, Rplp1, Mael, Crem, Syce1, Crisp4, Terb2, Bend2, Mei1, Gmcl1, Dicer1, Btbd18,
Ddias, Top6bl, Cast, Prm2, Trim36, Racgap1, Hook1, Rpl37a, Dazap1, 1700102P08Rik, Cpeb1, Lrriq1, Mlh1, Mei4, Tdrkh, Spem3, Msx2, Cby3, Rpl5, Atat1, Nphp1, Firrm, Il18, Ncapd2, Spmip7,
Dnaaf3, Btbd35f13, Zp2, Strbp, Syt8, Pms2, Ddx3y, Scaper, Dnah12, Top2a, Hoxd11, Zc3h14, Agt, Nectin3, Hps1, Piwil2, Rb1, Kdm1b, Zfp57, Cntln, Ccnb1, Tmf1, Mir449a, Eif2s2, Sirt1,
Dnhd1, Tdrd12, Ggn, Usp26, Lamp1, Fst, Bcl2l1, Fancd2, Rhbdd1, Cfap69, Tsks, Alkbh5, Mettl3, Xlr, Tbc1d20, Txndc8, Dazl, Skil, Ovch2, Dnmt3b, Stau2, Xlr5c, Fshb, Pbp2, Pafah1b3,
Spaca6, Gm5169, Cdc20, Capza3, Eme2, Garin1b, Bcl2l11, Hmga1, Pdcl2, Spink2, Ccdc87, Mmp2, Xlr3c, Rabl2, Msh4, Slc26a6, T, Glra1, Gm20865, Cibar1, Insl6, Actr3, Ovgp1, Ccdc146, Rsbn1,
Ccr6, Shoc1, Ska2, Ntrk1, Spocd1, Pygo2, Gja10, Nr6a1, Gm20824, Syce1l, H1f6, Rmi1, Park7, Zfx, Stra8, Btbd35f12, Bbof1, Pten, BC005624, Dmxl2, Actr2, Hpgd, Slco6c1, Pank2, Tut4,
Tubgcp6, Incenp, Rpl7, Cox7b2, Duox2, Fzr1, Foxl2, Ehmt2, Acr, Cabyr, Calca, Fsip1, Cfap54, Rpl36, Clock, Nanos3, Tesk1, Ap3b1, Suv39h2, Dnajb13, Spaca1, Mycbpap, Rnase9, Chtf18, Wnt4,
Ift81, Antxr2, Pde5a, Arrdc5, B4galnt1, Mcm9, Ccnb1ip1, Bmpr1b, Frey1, Rpl34, Ptn, Npm2, Dnd1, Rab1a, Adad2, Ptx3, Cyp26b1, Rps6, Rpa1, Galnt3, Smad1, Sbf1, Cct7, Atrx, Rnf8,
Tspan8, Ccnyl1, 1700013H16Rik, Tdrd9, Ercc1, Ttk, Cldn11, Dnah7b, Gas2, Hoxd10, Scmh1, Btg1, Ptch1, Cecr2, Gpr149, Sun5, Fer, Plcz1, Adam1b, Axl, Kash5, Smcp, Eqtn, Gm21469, Kitl,
Tdrd1, Bltp1, Cul4a, Tdrd7, Msh5, Tbpl1, Rpl8, Gpr3, Gm20854, Pla2g4a, Mertk, Ereg, Kdm5b, Kctd19, Nlrp14, Ct55, Rpl15, Ccer1, Cep78, Rpl27, Zfp830, Bcas2, Plb1, Ybx2, Hoxd9,
Prss42, Dcaf13, Ddb1, Mki67, Pum1, Iqch, Zfp42, Ska3, Sycp1, Sgpl1, Rpl30, Atp2b4, Dcst1, Xlr3b, Spaca3, Pikfyve, Sos1, Cfap58, Spata22, Prnd, Hsf2bp, Atn1, Ropn1l, Mnd1, Sebox,
Zfp148, Crkl, Ift20, Pebp1, Ankle1, M1ap, Trpc7, Pithd1, Pdilt, Lypd4, Selenof, Zfp628, Prss55, Nrip1, Rps6kb1, Abhd2, Nr5a2, Btbd35f6, Rad54l, Patz1, Gm28171, Gm28961, Cep112, Bbs1, Cfap53,
Rpl18, Bik, Mir449c, Glrb, Nell2, Fancb, Tug1, Tsx, Ica1l, Btbd35f26, Mettl14, Pgr, Xlr4b, Sgo2a, Lhfpl2, Cetn2, Actl9, Cxadr, Mcm4, Glipr1l1, Rara, Slirp, Spin1, Osbp2, Garin4,
Adamts1, Stxbp1, Acox1, Fancf, Rpl10a, Mfsd14a, Plcb1, Msh6, Edn1, Wdr54, Mybl1, Celf3, Catsperb, Brdt, Adam5, Tnfaip6, Angpt2, Ccne1, Prss21, Wdr48, Rsph1, Lrguk, Spdya, Rad18, Kdm2b,
Mapk15, Slc19a2, Clgn, Cfap52, Spmap2, Mus81, Styx, Mir449b, Zswim7, Odad3, Gm21719, H1f9, Bsg, Tssk6, Lhcgr, Drc7, Sgo1, Ddx6, Zmynd15, Sycp3, Zar1l, B4galt1, Slc22a14, Atm, Shb,
Btbd35f21, Cxcr4, Acvr1, Cntrl, Prkacb, Rpl14, Tex11, Ube2b, Zdhhc5, Rpl19, Adad1, Rpl23a, Ube3a, Rad51c, Itgav, Ghsr, Ccdc178, Nr2c2, Psma8, Sec23ip, Tcp11x2, Spink1, Mcidas, Ccno, Spin2g,
Gm5934, Rimbp3, Btbd35f27, Hus1, Topbp1, Ezhip, Cct2, Tex15, Hmgb2, Fmn2, Rad51, Msx1

Gene list: GOBP_SEXUAL_REPRODUCTION
sexual reproduction
Exact source: GO:0019953
